Gene list: ASPC1
Species: Homo sapiens
Database: Harmonizome dataset Achilles Cell Line Gene Essentiality Profiles
Set type: cell line
Association: gene-cell line associations by sensitivity of cell line to gene knockdown
Measurement: relative cell proliferation

Increased fitness (197):
NEK1, CAND1, MCHR2, ATP6V1B1, DAP, ENTPD3, ALDH3B2, CKS2, WDSUB1, TESK2, PMS2, DSCAM, EHMT2, CDS1, RAD52, TANK, AP3M2, GZMH, NPM1, ZNF681, PRDM4, TPSD1, RNF212, PPP2R3A, CNGA2,
SLC25A12, PTBP3, NFRKB, SPTAN1, POLM, POP5, CNGA3, SNAPC4, DMTF1, ZNF711, IGF2R, CD4, FDX1, DDX21, TESMIN, SORBS1, PCSK1, RNF7, HIBADH, CAMK1D, SCN11A, TRPM6, HOXD13, CYP2R1, ZEB2,
MTRR, ATF6, PDIA6, MMP2, RCN1, MYH7, MSH2, UBAP1, HLA-DRB5, SIX6, SREBF1, HSPA2, BTG2, SMARCA1, SLC37A2, HNRNPH1, PLEKHG3, NFATC2, IVNS1ABP, COX11, EPB41, SOCS6, CHUK, SRPRA, ADHFE1,
ARHGAP35, DBNL, PLA2G4C, G3BP2, VPREB1, NR3C1, CDKL4, LRRFIP2, SLC17A4, HESX1, SLC6A9, METTL14, PTGDS, ASH2L, EZR, FLT1, ZNF514, GUCA2A, MAP3K12, SNRNP27, SHOX, GPR78, DGKA, IL1B, STARD8,
GRK1, CAPS2, FOXK2, LRP3, PON2, TGFB1I1, ZBTB25, ZNF267, DDX50, TBX5, PTPN12, MRM2, APOBEC3H, C14orf39, H2AX, CTSB, GDF2, LPA, HTR2B, H1-8, ZNF554, SIRT1, QKI, TTF2, RAD17,
ERVFRD-1, CARD14, RASD2, TAS2R1, PRICKLE1, SLC25A18, PEG3, ZNF521, GLUL, POLR1C, SEM1, ZNF100, MADD, IFNA13, ZNF148, PPP4R1L, SOX18, CAMK4, GPR65, RASA1, BMP6, CSTB, OAT, GALNT4, UNKL,
ATP10A, CHD6, MRPS21, NOS2, SCNN1G, SLC16A1, DCLK3, NLK, ZNF585A, GAL, HHEX, PDHB, INSRR, CISH, TMOD1, GTF2I, HIF1A, RASSF3, ITGA2B, TRIM50, SNAPC3, CNDP2, IDE, KYNU, ZFP36L2,
IFNA1, SGK1, PPP2CA, AKIP1, APOA5, RHOB, NUDT9, DMBT1, TBXT, PTPRU, SULF1, SGPP1, HMGCS2, FBXL19, PDE6B, PLCB3, CBL, ZWILCH, SLC25A23, SEMA5A, TRRAP, RAP1B

Decreased fitness (192):
IKZF2, ATRX, OPN1LW, GAD2, KLHL4, OTX2, PSEN1, ACO1, IFI30, TMED7, PCDH11X, OR2T4, ESRRA, AHCTF1, HMOX2, RGS9, H3C7, PCDHA13, ZNF473, CHST10, SLC13A1, ARHGAP20, PPP1R1A, EIF2B1, CD320,
FERMT1, IL6R, ADGRE2, RNF17, CST2, RNF144B, SLC25A20, ZNF211, TUSC3, API5, ARSA, HNF1A, UGT1A4, GUSBP4, NAT8B, CIAO1, KDM3A, RABL3, ABCB11, PNP, MASTL, ENPP2, RAB33A, FADS6, KCTD3,
PRSS48, REEP6, USP32, JMJD6, NSD3, LCN15, MGAT2, IFNAR1, COG2, GLE1, LTB4R, PLA2G6, TFRC, PCDHB4, CALN1, SLC5A9, GUSBP1, CDC14C, ENSA, AP2S1, NUP153, DRAP1, HS6ST2, MAN1A1, PCDHGA5,
S1PR2, ALG6, ME2, ZNF101, UGT1A5, FBP2, DOCK5, SERTAD3, FAM3C, ARAP3, SPATS2L, CALB1, NDUFB2, PRPF38B, ZBTB22, HSD17B14, PLXNA3, SOS2, OR51T1, UBL4B, ULK2, POMC, MBD3, HLA-DRB1, VN1R5,
MKRN3, CST4, HPS6, PTAFR, GABRQ, CD7, MED9, MAN2A2, ACTR6, ZNF573, GPM6B, ADAM22, EXOSC4, ANK2, MMP27, COPE, SLC16A14, MEX3C, AGAP6, ACKR5, DPP9, GABRR3, ZNF696, BCAS2, TFB2M,
ST3GAL3, MTHFR, ALDH7A1, GALNT3, DNAH5, STRN, PCDHGC3, REPIN1, GEN1, TMEFF2, OVOL1, SCYL3, COPB2, GYS2, AFF1, HIPK4, GTF3A, TRAFD1, HOXA13, GGH, GRIA2, AMY2B, MBNL1, ANXA1, LOC256374,
SSBP2, KRTAP5-2, SPATA8, RASGEF1C, NCOA4, EIF4B, MFSD11, TAS2R45, UGCG, CCNT2, MCTP1, ZNF273, EIF4A3, FBXL2, NME6, AEBP1, MOCS3, ICAM4, CXCL6, PIGK, PPP1R10, AMDHD1, ACVR2B, ULBP3, GNAI2,
PLPPR3, WNT10B, CASP6, GNE, SEC62, IGF2, PSMD11, ECI2, HTT, OPA3, DRD4, PDE7B, PRDM1, GPR151, MAP2K3, OR10A2, RAB21
